# triphosphoric monoester hydrolase activity

Organism: Sus scrofa
Source: Gene Ontology annotations
Aspect: molecular function
Evidence codes: IEA electronic annotation

Catalysis of the hydrolysis of a triphosphoester to give a triphosphate group and a free hydroxyl group.

Genes annotated directly (1):
- SAMHD1 (SAM and HD domain containing deoxynucleoside triphosphate triphosphohydrolase 1): enables, IEA

Identifier: GO:0016793
Parent terms: is a phosphoric ester hydrolase activity
Child terms with annotated genes: dGTPase activity (1); deoxynucleoside triphosphate hydrolase activity (1)
